CORVET complex
Schizosaccharomyces pombe, Gene Ontology annotations

A multimeric protein complex that acts as an endosomal tethering complex (CORVET = class C core vacuole/endosome tethering) by cooperating with Rab GTPases to capture endosomal vesicles and trap them prior to the action of SNAREs; the complex is involved in endo-lysosomal biogenesis and required for transport between endosome and vacuole. The Saccharomyces cerevisiae complex contains Vps8p, Vps3p, Pep5p, Vps16p, Pep3p, and Vps33p.

Identifier: GO:0033263
Parent terms: is a vesicle tethering complex; part of endosome
Aspect: cellular component
Evidence codes: IBA biological aspect of ancestor; ISO sequence orthology

Genes annotated directly (6):
- pep3 (ubiquitin-protein ligase E3): part of, ISO
- vps11 (HOPs complex subunit Pep5/Vps11): part of, ISO
- vps16 (HOPS complex subunit Vps16): part of, ISO
- vps3 (GTPase regulator Vps3): part of, IBA
- vps33 (tethering complex ATP-binding subunit VPS33): part of, IBA
- vps8 (WD repeat-containing protein Vps8): part of, IBA
